glycosaminoglycan
Homo sapiens, Harmonizome dataset GeneRIF Biological Term Annotations

Set type: biological term
Association: gene-biological term associations from literature-supported statements describing functions of genes
Measurement: association by literature curation

Genes (33):
- HAS1 (hyaluronan synthase 1)
- CCL4 (C-C motif chemokine ligand 4)
- SAA1 (serum amyloid A1)
- STAB2 (stabilin 2)
- SPPL3 (signal peptide peptidase like 3)
- DEFB106A (defensin beta 106A)
- CCL5 (C-C motif chemokine ligand 5)
- HAS2 (hyaluronan synthase 2)
- B4GALT7 (beta-1,4-galactosyltransferase 7)
- IAPP (islet amyloid polypeptide)
- EXTL3 (exostosin like glycosyltransferase 3)
- BGN (biglycan)
- PF4 (platelet factor 4)
- MYOC (myocilin)
- IL6 (interleukin 6)
- ABCB1 (ATP binding cassette subfamily B member 1)
- TGFB1 (transforming growth factor beta 1)
- PAPPA (pappalysin 1)
- AKT1 (AKT serine/threonine kinase 1)
- HYAL1 (hyaluronidase 1)
- IGKC (immunoglobulin kappa constant)
- EXT1 (exostosin glycosyltransferase 1)
- PECAM1 (platelet and endothelial cell adhesion molecule 1)
- VCAN (versican)
- XYLT1 (xylosyltransferase 1)
- CFH (complement factor H)
- GDNF (glial cell derived neurotrophic factor)
- UGDH (UDP-glucose 6-dehydrogenase)
- EXTL2 (exostosin like glycosyltransferase 2)
- HGF (hepatocyte growth factor)
- MDK (midkine)
- CCR2 (C-C motif chemokine receptor 2)
- DCN (decorin)
